Structure: mesothoracic lateral Kolbchen lbd
Species: Drosophila melanogaster
Database: Alliance of Genome Resources curated wild-type expression
Description: Any Kolbchen (FBbt:00005199) that is part of some larval mesothoracic lateral sensory cluster (FBbt:00007303).
Identifier: FBbt:00002753
Synonyms: ldb; lk; mesothoracic lateral Kolbchen lateral black dot; sh B; T2 lateral black dot; T2 lbd
Parent terms: is a larval mesothoracic sensillum; is a lateral Kolbchen lbd; part of larval mesothoracic lateral sensory cluster

Genes expressed here (1):
- Poxn (Pox neuro): (embryonic stage, protein expression) PMID:1348214
